Organism: Homo sapiens
Source: Harmonizome dataset Pathway Commons Protein-Protein Interactions
Set type: interacting protein
Association: protein-protein associations from low-throughput or high-throughput protein-protein interaction data
Measurement: association by data aggregation

Genes (17):
- EMG1 (EMG1 N1-specific pseudouridine methyltransferase)
- HLA-DQA2 (major histocompatibility complex, class II, DQ alpha 2)
- HLA-DRB1 (major histocompatibility complex, class II, DR beta 1)
- BAG6 (BAG cochaperone 6)
- HLA-DQB1 (major histocompatibility complex, class II, DQ beta 1)
- INS (insulin)
- HLA-DRB3 (major histocompatibility complex, class II, DR beta 3)
- A2M (alpha-2-macroglobulin)
- HLA-DRA (major histocompatibility complex, class II, DR alpha)
- EDN3 (endothelin 3)
- CD74 (CD74 molecule)
- HLA-DQB2 (major histocompatibility complex, class II, DQ beta 2)
- HLA-DPB1 (major histocompatibility complex, class II, DP beta 1)
- HLA-DRB5 (major histocompatibility complex, class II, DR beta 5)
- HLA-DQA1 (major histocompatibility complex, class II, DQ alpha 1)
- HLA-DRB4 (major histocompatibility complex, class II, DR beta 4)
- HLA-DPA1 (major histocompatibility complex, class II, DP alpha 1)

Set: CTSE
cathepsin E. The protein encoded by this gene is a gastric aspartyl protease that functions as a disulfide-linked homodimer. This protease, which is a member of the peptidase C1 family, has a specificity similar to that of pepsin A and cathepsin D. It is an intracellular proteinase that does not appear to be involved in the digestion of dietary protein and is found in highest concentration in the surface of epithelial mucus-producing cells of the stomach. It is the first aspartic proteinase expressed in the fetal stomach and is found in more than half of gastric cancers. It appears, therefore, to be an oncofetal antigen. Transcript variants utilizing alternative polyadenylation signals and two transcript variants encoding different isoforms exist for this gene. [provided by RefSeq, Jul 2008] (NCBI Entrez Gene Database, 1510)
Link: http://www.ncbi.nlm.nih.gov/gene/1510
